Organism: Homo sapiens
Source: Harmonizome dataset HMDB Metabolites of Enzymes
Set type: metabolite
Association: protein-metabolite associations by manual literature curation
Measurement: association by literature curation

Genes (80):
- ATP11B (ATPase phospholipid transporting 11B (putative))
- PIGG (phosphatidylinositol glycan anchor biosynthesis class G (EMM blood group))
- PIGO (phosphatidylinositol glycan anchor biosynthesis class O)
- ATP9A (ATPase phospholipid transporting 9A)
- PIK3CD (phosphatidylinositol-4,5-bisphosphate 3-kinase catalytic subunit delta)
- PLCZ1 (phospholipase C zeta 1)
- PIGV (phosphatidylinositol glycan anchor biosynthesis class V)
- PTDSS1 (phosphatidylserine synthase 1)
- ATP10A (ATPase phospholipid transporting 10A (putative))
- PIGW (phosphatidylinositol glycan anchor biosynthesis class W)
- PLCB3 (phospholipase C beta 3)
- PISD (phosphatidylserine decarboxylase)
- ATP8B4 (ATPase phospholipid transporting 8B4 (putative))
- PLCB4 (phospholipase C beta 4)
- PLEKHA8 (pleckstrin homology domain containing A8)
- PIK3CG (phosphatidylinositol-4,5-bisphosphate 3-kinase catalytic subunit gamma)
- PITPNM2 (phosphatidylinositol transfer protein membrane associated 2)
- ATP11C (ATPase phospholipid transporting 11C (ATP11C blood group))
- PLCE1 (phospholipase C epsilon 1)
- ATP8B1 (ATPase phospholipid transporting 8B1)
- PIGA (phosphatidylinositol glycan anchor biosynthesis class A)
- PITPNB (phosphatidylinositol transfer protein beta)
- PLCG1 (phospholipase C gamma 1)
- PLCXD1 (phosphatidylinositol specific phospholipase C X domain containing 1)
- PREX1 (phosphatidylinositol-3,4,5-trisphosphate dependent Rac exchange factor 1)
- CAVIN2 (caveolae associated protein 2)
- INPPL1 (inositol polyphosphate phosphatase like 1)
- PIK3C3 (phosphatidylinositol 3-kinase catalytic subunit type 3)
- ACAP1 (ArfGAP with coiled-coil, ankyrin repeat and PH domains 1)
- TPTE2 (transmembrane phosphoinositide 3-phosphatase and tensin homolog 2)
- PLCB2 (phospholipase C beta 2)
- PLSCR3 (phospholipid scramblase 3)
- PITPNM1 (phosphatidylinositol transfer protein membrane associated 1)
- PLCXD2 (phosphatidylinositol specific phospholipase C X domain containing 2)
- ATP10B (ATPase phospholipid transporting 10B (putative))
- PIGM (phosphatidylinositol glycan anchor biosynthesis class M)
- PIGB (phosphatidylinositol glycan anchor biosynthesis class B)
- ATP8B2 (ATPase phospholipid transporting 8B2)
- PIGY (phosphatidylinositol glycan anchor biosynthesis class Y)
- PLCD4 (phospholipase C delta 4)
- ATP8A1 (ATPase phospholipid transporting 8A1)
- PIGC (phosphatidylinositol glycan anchor biosynthesis class C)
- PLSCR1 (phospholipid scramblase 1)
- PLCB1 (phospholipase C beta 1)
- PLSCR5 (phospholipid scramblase family member 5)
- PIGT (phosphatidylinositol glycan anchor biosynthesis class T)
- PLCH2 (phospholipase C eta 2)
- PIP4P1 (phosphatidylinositol-4,5-bisphosphate 4-phosphatase 1)
- PTDSS2 (phosphatidylserine synthase 2)
- PIGQ (phosphatidylinositol glycan anchor biosynthesis class Q)
- PLCD1 (phospholipase C delta 1)
- PLCG2 (phospholipase C gamma 2)
- PIGX (phosphatidylinositol glycan anchor biosynthesis class X)
- PITPNC1 (phosphatidylinositol transfer protein cytoplasmic 1)
- ATP11A (ATPase phospholipid transporting 11A)
- PIGL (phosphatidylinositol glycan anchor biosynthesis class L)
- PLSCR2 (phospholipid scramblase 2)
- PITPNM3 (PITPNM family member 3)
- ATP10D (ATPase phospholipid transporting 10D (putative))
- PLSCR4 (phospholipid scramblase 4)
- ASAP1 (ArfGAP with SH3 domain, ankyrin repeat and PH domain 1)
- PLA1A (phospholipase A1 member A)
- PIGF (phosphatidylinositol glycan anchor biosynthesis class F)
- PLCD3 (phospholipase C delta 3)
- PIK3CB (phosphatidylinositol-4,5-bisphosphate 3-kinase catalytic subunit beta)
- PLTP (phospholipid transfer protein)
- PITPNA (phosphatidylinositol transfer protein alpha)
- INPP5D (inositol polyphosphate-5-phosphatase D)
- PLCXD3 (phosphatidylinositol specific phospholipase C X domain containing 3)
- PTEN (phosphatase and tensin homolog)
- PIP4P2 (phosphatidylinositol-4,5-bisphosphate 4-phosphatase 2)
- ATP8A2 (ATPase phospholipid transporting 8A2)
- PLCH1 (phospholipase C eta 1)
- PIGU (phosphatidylinositol glycan anchor biosynthesis class U)
- ATP8B3 (ATPase phospholipid transporting 8B3)
- PIGS (phosphatidylinositol glycan anchor biosynthesis class S)
- PIGZ (phosphatidylinositol glycan anchor biosynthesis class Z (Gwada blood group))
- PIGN (phosphatidylinositol glycan anchor biosynthesis class N)
- PIGH (phosphatidylinositol glycan anchor biosynthesis class H)
- PIK3CA (phosphatidylinositol-4,5-bisphosphate 3-kinase catalytic subunit alpha)

Gene set: PIP2(22:4(10Z,13Z,16Z,19Z)/16:0)
Link: http://www.hmdb.ca/metabolites/HMDB10143
